Gene set: NCAM1 interactions
Species: Homo sapiens
Database: Harmonizome dataset Reactome Pathways 2014
Link: http://www.reactome.org/PathwayBrowser/#/R-HSA-419037
Set type: pathway

Genes (37):
- GFRA1 (GDNF family receptor alpha 1)
- COL4A3 (collagen type IV alpha 3 chain)
- COL4A1 (collagen type IV alpha 1 chain)
- ST8SIA4 (ST8 alpha-N-acetyl-neuraminide alpha-2,8-sialyltransferase 4)
- PSPN (persephin)
- GFRA2 (GDNF family receptor alpha 2)
- PRNP (prion protein (Kanno blood group))
- COL6A2 (collagen type VI alpha 2 chain)
- GDNF (glial cell derived neurotrophic factor)
- COL4A2 (collagen type IV alpha 2 chain)
- COL6A3 (collagen type VI alpha 3 chain)
- COL9A2 (collagen type IX alpha 2 chain)
- ARTN (artemin)
- COL4A5 (collagen type IV alpha 5 chain)
- ST8SIA2 (ST8 alpha-N-acetyl-neuraminide alpha-2,8-sialyltransferase 2)
- NCAM1 (neural cell adhesion molecule 1)
- COL4A4 (collagen type IV alpha 4 chain)
- NRTN (neurturin)
- COL6A5 (collagen type VI alpha 5 chain)
- CACNB3 (calcium voltage-gated channel auxiliary subunit beta 3)
- COL9A1 (collagen type IX alpha 1 chain)
- CACNA1C (calcium voltage-gated channel subunit alpha1 C)
- CACNA1S (calcium voltage-gated channel subunit alpha1 S)
- COL6A1 (collagen type VI alpha 1 chain)
- CACNA1G (calcium voltage-gated channel subunit alpha1 G)
- CACNA1I (calcium voltage-gated channel subunit alpha1 I)
- AGRN (agrin)
- CACNB2 (calcium voltage-gated channel auxiliary subunit beta 2)
- NCAN (neurocan)
- CACNB1 (calcium voltage-gated channel auxiliary subunit beta 1)
- COL9A3 (collagen type IX alpha 3 chain)
- CACNA1D (calcium voltage-gated channel subunit alpha1 D)
- CACNB4 (calcium voltage-gated channel auxiliary subunit beta 4)
- COL6A6 (collagen type VI alpha 6 chain)
- CNTN2 (contactin 2)
- CACNA1H (calcium voltage-gated channel subunit alpha1 H)
- GFRA4 (GDNF family receptor alpha 4)
